Unilateral deafness
Homo sapiens, Human Phenotype Ontology gene annotations

A unilateral absence of sensory perception of sound.

Identifier: HP:0009900
Synonyms: Deafness in one ear; Deafness, unilateral
Parent terms: is a Hearing impairment

Genes with this phenotype in their diseases (4):
- THSD1 (thrombospondin type 1 domain containing 1): lymphatic malformation 13 (OMIM:620244, 1/1)
- ZSCAN10 (zinc finger and SCAN domain containing 10): otofacial neurodevelopmental syndrome (OMIM:620910, 1/1)
- GJA1 (gap junction protein alpha 1): Autosomal dominant palmoplantar keratoderma and congenital alopecia (ORPHA:1010, occasional)
- PRR12 (proline rich 12): neuroocular syndrome 1 (OMIM:619539, 1/3)
